regulation of alpha-beta T cell differentiation
Homo sapiens, Harmonizome dataset GO Biological Process Annotations 2025

Any process that modulates the frequency, rate or extent of alpha-beta T cell differentiation. (Gene Ontology, GO_0046637)

Link: http://amigo.geneontology.org/amigo/term/GO:0046637
Set type: biological process
Association: gene-biological process associations from curated gene annotations
Measurement: association by literature curation

Genes (8):
ZNF683, NKAP, PPY, PRDM1, IHH, GLI3, SH3RF1, SHH
